Granulocyte, Pituitary, Granular cell tumor
Homo sapiens, CellMarker 2.0

Cell Ontology: CL:0000094
Papers: Genetic and epigenetic characterization of posterior pituitary tumors. Acta neuropathologica 2021 (PMID 34661724)
Tissue: Pituitary
Condition: Granular cell tumor

Marker genes (1):
- NKX2-1 (NK2 homeobox 1): reported as TTF-1; review (PMID 34661724)
